# LINC01345

Organism: Homo sapiens
Source: Enrichr library lncHUB lncRNA Co-Expression
Set type: genes whose expression correlates most with the named gene across public RNA-seq samples
Resource: https://amp.pharm.mssm.edu/lnchub/

Genes (100):
ACTA2, ACTG2, ACTN1, ALDH1B1, AOC3, AOPEP, ASB2, ASCL1, BAG2, C11orf96, C1QTNF2, C8orf88, CALD1, CASQ2, CCDC81, CDC42EP3, CDH8, CFL2, CNN1, COL4A2, CSRP1, DACT3, DNAJB5, EOGT, FBXL22,
FEM1B, FERMT2, FHL3, FILIP1L, FLNA, GIPC3, GPATCH2L, GPR21, HMCN2, HSPB3, IL17B, ILK, IRAG1, ITGA7, ITGB1BP2, JPH2, KANK2, KCNMB1, LDLRAD2, LMO1, LMOD1, LSM11, MRGPRF, MSRB3, MYH11,
MYL9, MYLK, MYOCD, NDE1, NEURL1B, NEXN, NIBAN1, NXPH3, PCP4, PCSK7, PDE4D, PDLIM3, PDLIM7, PGM5, PGPEP1L, PLXNA4, POPDC2, PPP1R12B, PPP1R14A, PTCHD1, RAB23, RAB9B, RASL12, RPE65, RTL3,
SEL1L2, SGCA, SH3BGR, SLC24A3, SLMAP, SMIM10, SMTN, SPAG11A, SPAG11B, SPEG, SPOP, SYNC, SYNM, SYNPO2, TAF10, TAGLN, TCF23, TGFB1I1, TPM1, TPM2, TSPAN2, WDR1, WFDC1, XKR5, YWHAH
